# LYL1 (LYL1 basic helix-loop-helix family member)

Organism: Homo sapiens
Source: ChEA3 tissue library, brain
Content: genes co-expressed with the factor in samples of this tissue

Co-expressed genes (300):
ANKRD10, PTBP2, CTCFL, ZNF286A, TLK1, TRA2A, ARID2, SLC30A2, G6PC1, CNOT9, RDH16, CSNK1A1, EFCAB3, GALR1, TCF23, OCLN, HNRNPH1, RP4-635E18.9, SHISAL2A, AMD1P4, ADH4, RP1-76C18.1, SIGLEC10, IAH1, DCLRE1C,
MMS22L, RP11-286N22.8, IL12RB1, CAPZA1, COLEC11, ACSM2A, AKR1B15, SRSF6, DPYSL2, CHP2, TASL, RP11-568K15.1, LSM12, SKIDA1, LDHAL6CP, OLA1P3, TMEM236, C1orf56, LINC02898, PDE6A, XRRA1, TOB1, SAR1A, SLC5A1, TMEM33,
PTPN7, DNAJB7, PAN3, NCMAP, PAFAH1B2, CHP1, NIBAN3, RP11-44F14.1, LIX1, TOR1AIP2, KIR3DX1, HTN1, THRAP3, RP11-307A17.2, GGT6, HCAR1, IKZF3, WTAP, ZNF716, ALPK1, DELEC1, TBL1XR1, EIF4E, ERO1A, SACK1F,
CTD-2206N4.4, CASP2, ANKLE1, TNFRSF9, CCL28, HTRA4, TMEM209, RP11-572P18.1, SEC14L6, ST8SIA6, TECRL, IYD, LCLAT1, MIER1, TMEM41B, AASS, CCDC38, SBNO1, ANP32E, BAG4, PKD1L2, HPSE, CLEC4C, ATP8B3, POTEC,
TMEM154, RP11-490K7.4, SDR42E1, SLFN12L, GTF2IP7, MLANA, CASP14, TEX35, KLRK1, F2RL3, RP11-157L3.11, HSD17B2, LRRC74B, FER1L5, ETNK1, ZNF969P, STRN3, RP11-484L7.2, RP11-749H20.3, CHRM5, AL365202.1, PTGIR, CABP4, SLC22A25, NHSL1,
BSND, AP006285.1, AP006285.2, MCOLN2, PROM2, ATP6V0D2, INSL6, MTPAP, NECTIN4, UGT2A1, ARHGAP15, KCNA7, SET, MDM4, NUDT19, CRACR2A, GIPR, SSR1, FBXO48, STAG3L3, UGT1A1, RP11-74M13.4, SPN, PCMTD1, ACKR2,
RAD52, PABPC1P11, SPATA6L, LY9, TMPRSS11B, CTD-2554C21.2, CTC-281F24.3, CASP10, USHBP1, CATIP, CATSPERB, PLIN5, TMEM78, FCAR, LDHB, ACER1, CA6, MYO1F, MAP1B, TMEM105, CYP2B7P, C1orf167, CFAP69, GCSAML, POTEH,
MCOLN3, MEIOC, DYNAP, RP11-203I2.2, XKR5, CA5B, ARF6, POU5F2, AC004076.7, NXNL2, SLC22A11, CPN2, RP11-153M7.3, TCAF2, ZC3H11D, TRIM59, RP11-15G8.1, SLC34A2, EXOC3L2, PPP1CB, LECT2, ADNP, RP5-1000K24.2, NANOG, GADL1,
FGD2, ZNF286B, MZB1, MRLN, NDE1P2, MAPK1IP1L, SEC22B, POGLUT1, TM4SF20, RGPD5, PRRG4, C6orf132, IZUMO2, PNLIPRP1, OTUD6A, TPTE2P2, MYOM3, CTC-359D24.3, MTF2, ITK, NLRP12, AP002962.1, AC109486.1, WFDC1, ENAH,
ADRB3, ZC3H12D, CBX5, ADGRE2, C5AR2, TPH2, ACOXL, HTR3B, ASB4, PPP6R3, TMPRSS4, SINHCAF, IARS2P1, MR1, TOGARAM2, THUMPD1, LDAF1, SLX4IP, IGDCC4, PARP15, SPDYE21, RNF125, AEBP2, EIF2S3, REDIC1,
KCNE1, MDS2, PRDM7, GFI1B, SCART1, ZNF812P, FOXL2NB, C9orf72, MRPL42, TSLIG3C, RO60, ARL17B, NUP107, RP1-217P22.2, MARCKSL1P2, ADGRF1, TIMM23B, FAM76A, GSDMA, PON3, DUOX2, SOX11, TMEM40, EYA3, APELA,
ZFP42, LILRA2, SH2D6, OR7D2, PRELP, TAF1L, KCNE4, ZNF814, SERPINA10, ZIC2, PATE4, RP11-268I9.1, KCNK6, ACSM2B, CKS2, FYB2, FCRL1, ANAPC15, ANKRD20A19P, TIGD1, CFAP107, DAAM1, GOLGA2P11, NBPF14, DMBT1L1
